# immunodeficiency 122

Organism: Rattus norvegicus
Source: Rat Genome Database disease ontology annotations
Evidence codes: ISO sequence orthology

A T cell, B cell, and NK cell deficiency that is characterized by early-infantile onset of recurrent viral and bacterial infections of the respiratory tract and skin and that has material basis in homozygous mutation in the POLD3 gene on chromosome 11q13.

Genes annotated directly (1):
- Pold3 (DNA polymerase delta 3, accessory subunit): ISO from OMIM; ISO from ClinVar PMID:25741868

Identifier: DOID:0061088
Synonyms: IMD122; POLD3-RELATED DISORDER
Parent terms: is a autosomal recessive disease; is a T cell, B cell, and NK cell deficiency
